Organism: Homo sapiens
Source: Harmonizome dataset HPO Gene-Disease Associations
Set type: phenotype
Association: gene-phenotype associations by mapping disease genes to disease phenotypes
Measurement: association by data aggregation

Genes (138):
- ABCC9 (ATP binding cassette subfamily C member 9)
- ACSL4 (acyl-CoA synthetase long chain family member 4)
- ACTB (actin beta)
- ADAMTS10 (ADAM metallopeptidase with thrombospondin type 1 motif 10)
- AGGF1 (angiogenic factor with G-patch and FHA domains 1)
- AMER1 (APC membrane recruitment protein 1)
- AMMECR1 (AMMECR nuclear protein 1)
- ANK1 (ankyrin 1)
- ANKS6 (ankyrin repeat and sterile alpha motif domain containing 6)
- ARVCF (ARVCF delta catenin family member)
- ARX (aristaless related homeobox)
- BAZ1B (bromodomain adjacent to zinc finger domain 1B)
- BCOR (BCL6 corepressor)
- BCR (BCR activator of RhoGEF and GTPase)
- BRCA2 (BRCA2 DNA repair associated)
- BRIP1 (BRCA1 interacting DNA helicase 1)
- CD96 (CD96 molecule)
- CFAP53 (cilia and flagella associated protein 53)
- CFC1 (cryptic, EGF-CFC family member 1)
- CHD7 (chromodomain helicase DNA binding protein 7)
- CHRM3 (cholinergic receptor muscarinic 3)
- CLIP2 (CAP-Gly domain containing linker protein 2)
- COL18A1 (collagen type XVIII alpha 1 chain)
- COMT (catechol-O-methyltransferase)
- CREBBP (CREB binding lysine acetyltransferase)
- CRKL (CRK like proto-oncogene, adaptor protein)
- CTCF (CCCTC-binding factor)
- DHCR24 (24-dehydrocholesterol reductase)
- DHCR7 (7-dehydrocholesterol reductase)
- DPM1 (dolichyl-phosphate mannosyltransferase subunit 1, catalytic)
- DTNA (dystrobrevin alpha)
- ECE1 (endothelin converting enzyme 1)
- ELN (elastin)
- EOGT (EGF domain specific O-linked N-acetylglucosamine transferase)
- ERCC4 (ERCC excision repair 4, endonuclease catalytic subunit)
- ESCO2 (establishment of sister chromatid cohesion N-acetyltransferase 2)
- FANCA (FA complementation group A)
- FANCB (FA complementation group B)
- FANCC (FA complementation group C)
- FANCD2 (FA complementation group D2)
- FANCE (FA complementation group E)
- FANCF (FA complementation group F)
- FANCG (FA complementation group G)
- FANCI (FA complementation group I)
- FANCL (FA complementation group L)
- FANCM (FA complementation group M)
- FBN1 (fibrillin 1)
- FBN2 (fibrillin 2)
- FGFR3 (fibroblast growth factor receptor 3)
- FKTN (fukutin)
- FLNA (filamin A)
- FOXC1 (forkhead box C1)
- FOXC2 (forkhead box C2)
- FOXF1 (forkhead box F1)
- FTO (FTO alpha-ketoglutarate dependent dioxygenase)
- G6PC3 (glucose-6-phosphatase catalytic subunit 3)
- GABRD (gamma-aminobutyric acid type A receptor subunit delta)
- GATA4 (GATA binding protein 4)
- GATA6 (GATA binding protein 6)
- GDF1 (growth differentiation factor 1)
- GJA1 (gap junction protein alpha 1)
- GLI3 (GLI family zinc finger 3)
- GP1BB (glycoprotein Ib platelet subunit beta)
- GPC3 (glypican 3)
- GTF2I (general transcription factor IIi)
- GTF2IRD1 (GTF2I repeat domain containing 1)
- HIRA (histone cell cycle regulator)
- HOXD13 (homeobox D13)
- HPGD (15-hydroxyprostaglandin dehydrogenase)
- IGBP1 (immunoglobulin binding protein 1)
- KAT6B (lysine acetyltransferase 6B)
- KCNAB2 (potassium voltage-gated channel subfamily A regulatory beta subunit 2)
- KCNE5 (potassium voltage-gated channel subfamily E regulatory subunit 5)
- KCNJ8 (potassium inwardly rectifying channel subfamily J member 8)
- LIMK1 (LIM domain kinase 1)
- LMNA (lamin A/C)
- MAPK1 (mitogen-activated protein kinase 1)
- MED13L (mediator complex subunit 13L)
- MEGF8 (multiple EGF like domains 8)
- MKKS (MKKS centrosomal shuttling protein)
- MKS1 (MKS transition zone complex subunit 1)
- MRPS16 (mitochondrial ribosomal protein S16)
- MYCN (MYCN proto-oncogene, bHLH transcription factor)
- MYH11 (myosin heavy chain 11)
- MYH7 (myosin heavy chain 7)
- NEK8 (NIMA related kinase 8)
- NFIX (nuclear factor I X)
- NKX2-5 (NK2 homeobox 5)
- NKX2-6 (NK2 homeobox 6)
- NODAL (nodal growth differentiation factor)
- NOTCH2 (notch receptor 2)
- NPHP3 (nephrocystin 3)
- NSD1 (nuclear receptor binding SET domain protein 1)
- PALB2 (partner and localizer of BRCA2)
- PCNT (pericentrin)
- PEX1 (peroxisomal biogenesis factor 1)
- PHGDH (phosphoglycerate dehydrogenase)
- PIGL (phosphatidylinositol glycan anchor biosynthesis class L)
- PIGN (phosphatidylinositol glycan anchor biosynthesis class N)
- PIGT (phosphatidylinositol glycan anchor biosynthesis class T)
- POLR1C (RNA polymerase I and III subunit C)
- POLR1D (RNA polymerase I and III subunit D)
- PORCN (porcupine O-acyltransferase)
- PRDM16 (PR/SET domain 16)
- PTPN11 (protein tyrosine phosphatase non-receptor type 11)
- RAB23 (RAB23, member RAS oncogene family)
- RAD51C (RAD51 paralog C)
- RBP4 (retinol binding protein 4)
- RFC2 (replication factor C subunit 2)
- SALL1 (spalt like transcription factor 1)
- SEMA3E (semaphorin 3E)
- SHANK3 (SH3 and multiple ankyrin repeat domains 3)
- SKI (SKI proto-oncogene)
- SLX4 (SLX4 structure-specific endonuclease subunit)
- SMAD3 (SMAD family member 3)
- SMAD4 (SMAD family member 4)
- SOX2 (SRY-box transcription factor 2)
- STRA6 (signaling receptor and transporter of retinol STRA6)
- TBL2 (transducin beta like 2)
- TBX1 (T-box transcription factor 1)
- TBX2 (T-box transcription factor 2)
- TBX4 (T-box transcription factor 4)
- TBX5 (T-box transcription factor 5)
- TCOF1 (treacle ribosome biogenesis factor 1)
- TFAP2B (transcription factor AP-2 beta)
- TGFBR1 (transforming growth factor beta receptor 1)
- TGFBR2 (transforming growth factor beta receptor 2)
- THOC6 (THO complex subunit 6)
- TMCO1 (transmembrane and coiled-coil domains 1)
- TP63 (tumor protein p63)
- TSFM (Ts translation elongation factor, mitochondrial)
- UFD1 (ubiquitin recognition factor in ER associated degradation 1)
- UMPS (uridine monophosphate synthetase)
- VANGL1 (VANGL planar cell polarity protein 1)
- WT1 (WT1 transcription factor)
- ZEB2 (zinc finger E-box binding homeobox 2)
- ZIC3 (Zic family zinc finger 3)
- ZMPSTE24 (zinc metallopeptidase STE24)

Set: congenital malformation of the great arteries
Link: http://compbio.charite.de/hpoweb/showterm?id=HP:0011603
